WAY-331463
Homo sapiens, Probes & Drugs

Targets (7):
- SKA: biochemical pActivity 5.49
- IMPA1 (inositol monophosphatase 1): biochemical pActivity 5.5
- RORC (RAR related orphan receptor C): biochemical pActivity 4.78
- AMPC: biochemical pActivity 5.6
- MAPT (microtubule associated protein tau): biochemical pActivity 5.08
- NPSR1 (neuropeptide S receptor 1): biochemical pActivity 4.9
- LMNA (lamin A/C): biochemical pActivity 4.95
